# negative regulation of chemokine-mediated signaling pathway

Organism: Macaca mulatta
Source: Gene Ontology annotations
Aspect: biological process
Evidence codes: IEA electronic annotation

Any process that decreases the rate, frequency or extent of a chemokine-mediated signaling pathway.

Genes annotated directly: involved in, IEA (7):
PADI2, SH2B3, SLIT3, ACKR5, SLIT2, ROBO1, RNF113A

Identifier: GO:0070100
Synonyms: negative regulation of chemokine-mediated signalling pathway
Parent terms: is a negative regulation of cytokine-mediated signaling pathway; is a negative regulation of G protein-coupled receptor signaling pathway; is a regulation of chemokine-mediated signaling pathway
Regulates: negatively regulates chemokine-mediated signaling pathway
